# CSNK2A1 (casein kinase 2 alpha 1)

Organism: Homo sapiens
Source: KEA3, PhosphoNetworks.rawKSI library
Content: substrates found on protein microarrays (PhosphoNetworks)

Substrates (60):
- SMARCC2 (SWI/SNF related BAF chromatin remodeling complex subunit C2)
- GLIS1 (GLIS family zinc finger 1)
- HCLS1 (hematopoietic cell-specific Lyn substrate 1)
- URI1 (URI1 prefoldin like chaperone)
- KHDC4 (KH domain containing 4, pre-mRNA splicing factor)
- HIRIP3 (HIRA interacting protein 3)
- MRPL18 (mitochondrial ribosomal protein L18)
- MEF2B (myocyte enhancer factor 2B)
- EIF2B5 (eukaryotic translation initiation factor 2B subunit epsilon)
- NUP62 (nucleoporin 62)
- ANKS1A (ankyrin repeat and sterile alpha motif domain containing 1A)
- TAF5L (TATA-box binding protein associated factor 5 like)
- R3HDM2 (R3H domain containing 2)
- RBM17 (RNA binding motif protein 17)
- ZAP70 (zeta chain of T cell receptor associated protein kinase 70)
- TRIM24 (tripartite motif containing 24)
- MYRF (myelin regulatory factor)
- CCDC25 (coiled-coil domain containing 25)
- TOE1 (target of EGR1, exonuclease)
- ZCRB1 (zinc finger CCHC-type and RNA binding motif containing 1)
- ASAP3 (ArfGAP with SH3 domain, ankyrin repeat and PH domain 3)
- ZNF765 (zinc finger protein 765)
- GEMIN7 (gem nuclear organelle associated protein 7)
- MDM4 (MDM4 regulator of p53)
- CSRP3 (cysteine and glycine rich protein 3)
- ZBTB18 (zinc finger and BTB domain containing 18)
- KRR1 (KRR1 small subunit processome component)
- LIG1 (DNA ligase 1)
- PRMT6 (protein arginine methyltransferase 6)
- NIPBL (NIPBL cohesin loading factor)
- BFAR (bifunctional apoptosis regulator)
- RBM19 (RNA binding motif protein 19)
- ACTL6B (actin like 6B)
- MYF6 (myogenic factor 6)
- ZHX1 (zinc fingers and homeoboxes 1)
- NUAK1 (NUAK family kinase 1)
- ZNF428 (zinc finger protein 428)
- RMI1 (RecQ mediated genome instability 1)
- ZRANB2 (zinc finger RANBP2-type containing 2)
- EXOSC7 (exosome component 7)
- SMUG1 (single-strand-selective monofunctional uracil-DNA glycosylase 1)
- EIF2B1 (eukaryotic translation initiation factor 2B subunit alpha)
- MAP4K2 (mitogen-activated protein kinase kinase kinase kinase 2)
- TLE3 (TLE family member 3, transcriptional corepressor)
- MLX (MAX dimerization protein MLX)
- GPBP1L1 (GC-rich promoter binding protein 1 like 1)
- PAXBP1 (PAX3 and PAX7 binding protein 1)
- CHGB (chromogranin B)
- ERCC6L (ERCC excision repair 6 like DNA helicase)
- PHAX (phosphorylated adaptor for RNA export)
- HNRNPK (heterogeneous nuclear ribonucleoprotein K)
- EIF4B (eukaryotic translation initiation factor 4B)
- SLC4A1AP (solute carrier family 4 member 1 adaptor protein)
- FOXN3 (forkhead box N3)
- UTP18 (UTP18 small subunit processome component)
- ZNF223 (zinc finger protein 223)
- KBTBD7 (kelch repeat and BTB domain containing 7)
- TCEAL6 (transcription elongation factor A like 6)
- PGM1 (phosphoglucomutase 1)
- EPHA3 (EPH receptor A3)
